GO term: relaxation of skeletal muscle
Species: Macaca mulatta
Database: Gene Ontology annotations
Description: A process in which the extent of skeletal muscle tissue contraction is reduced. Muscle relaxation involves the removal of calcium from the cytoplasm to the sarcoplasmic reticulum lumen through the action of Ca2+ ATPases.
Identifier: GO:0090076
Parent terms: is a relaxation of muscle
Aspect: biological process
Evidence codes: IBA biological aspect of ancestor; IEA electronic annotation

Genes annotated directly (3):
- ATP2A1 (ATPase sarcoplasmic/endoplasmic reticulum Ca2+ transporting 1): involved in, IEA
- KBTBD13 (kelch repeat and BTB domain containing 13): involved in, IBA
- KCNJ2 (potassium inwardly rectifying channel subfamily J member 2): involved in, IEA
